Organism: Homo sapiens
Source: ChEA3 tissue library, circulatory
Content: genes co-expressed with the factor in samples of this tissue

Co-expressed genes (300):
LBX2, ZNF212, GNB1L, MTHFSD, TTC21A, RCE1, LRRC47, DUSP7, SRC, INTS15, ANKRD16, PPAN-P2RY11, ZNF213, ARHGAP39, FBXO44, ZNF385A, CLASRP, LYRM9, ZNF341, REXO1, AOC2, ZNF696, ZNF628, ZNF783, RAPGEFL1,
ALKBH4, ZNF316, TUT1, NFKBIB, PIAS4, ZNF777, ASB16, DENND6B, ZNF598, FRS3, ZC3H3, TSSK5P, ZNF837, ANO7L1, TMEM86B, DOLPP1, ZNF579, FSD1, KPTN, OGFR, LRSAM1, ZNF653, RHBDD3, SLC9A5, POM121B,
GET4, GMEB2, NDOR1, DNMT3B, SIRT7, ZNF319, PPT2-EGFL8, C17orf100, ZNF408, ASB6, ZNF205, HGS, TOP3B, SLC39A3, LTB4R, GPR137, EPHA2, ZNF512B, GALE, PTPMT1, SNAPC4, SIRT6, CACTIN, SOX15, CDR2L,
FAM182B, AP5Z1, PLEKHM2, COL11A2, TICAM1, KLC2, GTPBP3, SLC66A1, AC068134.10, PRICKLE3, GATAD2A, PIGQ, GRINA, TMCO4, UNC93B1, XAB2, IGHMBP2, STRN4, GSK3A, PPP1R13L, SCAMP4, ZNF764, ACAD8, TIMM44, ZNF335,
HOXD1, FBXO6, TPRN, ZC2HC1C, VPS37D, CCDC183, PEX14, RP11-250H24.2, HGFAC, AC005077.14, TAB1, LRWD1, PRR22, NLGN3, CCDC137, NOC4L, METTL25B, RBCK1, ESS2, ZGLP1, TSNARE1, SGTA, SLC26A11, ZNF768, MED16,
ASIC3, PYY2, TMEM201, ZNF446, MRPL38, BCAN, RP11-330H6.5, MYBBP1A, UCN, CAPN15, SHISA5, ARFIP2, KCTD13, CBARP, FBXO17, KLF16, ARTN, EEFSEC, GOLGA8H, SLC45A1, PSEN2, FAM53A, CFAP410, AXIN1, GNG3,
UBE2J2, ZNRF3, VAV2, AMH, DAGLA, LSM14B, CRTC2, C19orf47, POMT2, BLOC1S3, SPATA2, PPP1R16A, ARMC7, EXD3, TMEM222, LLGL1, SLX9, INPP5J, ELFN2, PSCA, LRRC14, DHX34, ADAT3, HPX, PISD,
IRF2BP1, RNF31, DOHH, ZFP41, CLUH, IQCE, ZYX, RHBDL1, RP4-669L17.8, SNORC, CNP, CEP170B, FBXL14, NAIF1, TONSL, TRMT61A, AMIGO3, NPLOC4, TEPSIN, WDR45B, ATXN7L2, RPUSD1, ATG2A, ZNF787, MEN1,
CCDC24, COX10, ZNF786, BORCS8-MEF2B, ZNF282, SLC9A8, HSD17B1, DCAF15, DECR2, GFER, GRIP1, GDF1, ADPRS, TMEM175, GTF3C5, KRTAP5-2, GDF15, SH3GL1P3, ZSCAN22, STX1A, CCDC154, SLC5A11, MIEF2, DGCR8, GLI4,
ATP5MF-PTCD1, PPCDC, PRKD2, NPHP4, HOXB9, ELMO3, CSK, TBKBP1, FAAP20, ASPSCR1, RELA, TBC1D17, HTR1D, RPTOR, SPATA2L, TBC1D25, OVGP1, GNAZ, ZBTB48, TTC38, ARL8A, DDX28, CSNK1D, PLCH2, RHBDD2,
ENKD1, SCNN1D, GIT1, TENT5B, SUPT5H, ZNF384, ZNF296, WDR81, RAB5C, RANBP3, RSPH14, LTB4R2, TAF6L, HYAL3, ABHD16B, KLHL17, TSEN54, OSGIN1, AC112497.1, DHX37, SCRIB, PRCC, ABHD8, URAHP, BSG,
SPINDOC, ANAPC2, RGS19, PEX16, C1QTNF12, RAI1, APC2, R3HDM4, PLEKHH3, ELAC2, DUSP8P5, HIC2, CYSRT1, PPP6R1, C11orf91, SART1, VPS37C, UBIAD1, RP3-468K18.6, TOR4A, NFKBIL1, ALOX12, POLRMT, SALL3, PEX10

Transcription factor: ALX3 (ALX homeobox 3)
